sphingomyelin synthase activity (GO:0033188)
Homo sapiens, miEAA, GO Annotations indirect mature

microRNAs (183):
hsa-let-7a-3p, hsa-let-7b-3p, hsa-let-7f-1-3p, hsa-miR-106a-5p, hsa-miR-106b-5p, hsa-miR-124-3p, hsa-miR-125b-1-3p, hsa-miR-1262, hsa-miR-1279, hsa-miR-1293, hsa-miR-1295b-3p, hsa-miR-1295b-5p, hsa-miR-130a-3p, hsa-miR-130b-3p, hsa-miR-133a-3p, hsa-miR-142-3p, hsa-miR-143-3p, hsa-miR-1468-3p, hsa-miR-154-3p, hsa-miR-17-5p, hsa-miR-181c-5p, hsa-miR-186-3p, hsa-miR-190a-5p, hsa-miR-190b-5p, hsa-miR-1912-3p,
hsa-miR-192-5p, hsa-miR-197-3p, hsa-miR-1976, hsa-miR-19a-3p, hsa-miR-19b-3p, hsa-miR-205-3p, hsa-miR-20a-5p, hsa-miR-20b-5p, hsa-miR-2114-3p, hsa-miR-221-5p, hsa-miR-27a-3p, hsa-miR-27b-3p, hsa-miR-300, hsa-miR-301a-3p, hsa-miR-301b-3p, hsa-miR-302a-3p, hsa-miR-302b-3p, hsa-miR-302c-3p, hsa-miR-302d-3p, hsa-miR-302e, hsa-miR-32-3p, hsa-miR-32-5p, hsa-miR-323a-5p, hsa-miR-335-5p, hsa-miR-33a-5p,
hsa-miR-3609, hsa-miR-3613-3p, hsa-miR-3621, hsa-miR-363-5p, hsa-miR-3666, hsa-miR-3668, hsa-miR-3689a-5p, hsa-miR-3689b-5p, hsa-miR-3689e, hsa-miR-3689f, hsa-miR-372-3p, hsa-miR-373-3p, hsa-miR-375-3p, hsa-miR-376a-3p, hsa-miR-376b-3p, hsa-miR-377-5p, hsa-miR-379-3p, hsa-miR-380-3p, hsa-miR-381-3p, hsa-miR-3924, hsa-miR-3973, hsa-miR-411-3p, hsa-miR-4263, hsa-miR-4295, hsa-miR-4328,
hsa-miR-4477a, hsa-miR-4483, hsa-miR-4495, hsa-miR-454-3p, hsa-miR-4666a-3p, hsa-miR-4701-3p, hsa-miR-4722-3p, hsa-miR-4731-5p, hsa-miR-4733-5p, hsa-miR-4755-3p, hsa-miR-4764-3p, hsa-miR-4770, hsa-miR-4775, hsa-miR-4796-3p, hsa-miR-487a-3p, hsa-miR-495-3p, hsa-miR-5009-3p, hsa-miR-500b-3p, hsa-miR-5089-5p, hsa-miR-5094, hsa-miR-512-3p, hsa-miR-5193, hsa-miR-519a-3p, hsa-miR-519b-3p, hsa-miR-519c-3p,
hsa-miR-519d-3p, hsa-miR-520a-3p, hsa-miR-520b-3p, hsa-miR-520c-3p, hsa-miR-520d-3p, hsa-miR-520d-5p, hsa-miR-520e-3p, hsa-miR-520g-3p, hsa-miR-520h, hsa-miR-524-5p, hsa-miR-526b-3p, hsa-miR-548a-5p, hsa-miR-548ab, hsa-miR-548ad-5p, hsa-miR-548ae-5p, hsa-miR-548ah-5p, hsa-miR-548aj-5p, hsa-miR-548ak, hsa-miR-548am-5p, hsa-miR-548ap-5p, hsa-miR-548aq-5p, hsa-miR-548ar-5p, hsa-miR-548as-5p, hsa-miR-548au-5p, hsa-miR-548av-5p,
hsa-miR-548aw, hsa-miR-548ay-5p, hsa-miR-548az-5p, hsa-miR-548b-5p, hsa-miR-548bb-5p, hsa-miR-548c-5p, hsa-miR-548d-5p, hsa-miR-548f-5p, hsa-miR-548g-5p, hsa-miR-548h-5p, hsa-miR-548i, hsa-miR-548j-5p, hsa-miR-548k, hsa-miR-548l, hsa-miR-548o-5p, hsa-miR-548t-5p, hsa-miR-548w, hsa-miR-548x-5p, hsa-miR-548y, hsa-miR-5589-5p, hsa-miR-559, hsa-miR-5684, hsa-miR-5688, hsa-miR-576-3p, hsa-miR-576-5p,
hsa-miR-603, hsa-miR-605-5p, hsa-miR-6086, hsa-miR-6088, hsa-miR-615-3p, hsa-miR-619-5p, hsa-miR-6506-5p, hsa-miR-655-5p, hsa-miR-656-5p, hsa-miR-660-3p, hsa-miR-6727-3p, hsa-miR-6736-5p, hsa-miR-6741-5p, hsa-miR-6745, hsa-miR-6747-3p, hsa-miR-6756-5p, hsa-miR-6766-5p, hsa-miR-6791-3p, hsa-miR-6802-3p, hsa-miR-6829-3p, hsa-miR-6832-5p, hsa-miR-7-1-3p, hsa-miR-7-2-3p, hsa-miR-744-5p, hsa-miR-7852-3p,
hsa-miR-8054, hsa-miR-8073, hsa-miR-876-3p, hsa-miR-885-3p, hsa-miR-888-5p, hsa-miR-93-5p, hsa-miR-98-3p, hsa-miR-98-5p
